Gene list: rdna binding
Species: Homo sapiens
Database: Harmonizome dataset GO Molecular Function Annotations 2015
Description: Interacting selectively and non-covalently with DNA sequences encoding ribosomal RNA. (Gene Ontology, GO_0000182)
Link: http://amigo.geneontology.org/amigo/term/GO:0000182
Set type: molecular function

Genes (7):
DHX33, GTF2H5, MACROH2A1, MAF1, MTOR, RPTOR, TSPYL2
